Phenotype: cell cycle progression through the G1/S phase transition: arrested
Species: Saccharomyces cerevisiae S288C
Database: Saccharomyces Genome Database phenotype annotations
Description: Progression of cells from G1 phase to S phase of the mitotic cell cycle.
Child terms with annotated genes: cell cycle progression through the G1/S phase transition: arrested (hydroxyurea) (1)

Genes whose perturbation gives this phenotype (12):
- MCM4 (MCM DNA helicase complex subunit MCM4): conditional, classical genetics, elevated temperature (37°C), DNA replication does not occur upon release from induced G1 arrest; indicates requirement for entry  PMID:10834843
- ORC5 (origin recognition complex subunit 5): conditional, classical genetics, elevated temperature (37°C) | nocodazole block release, arrest after bud emergence with a 1C DNA content and unreplicated DNA PMID:9497294; conditional, classical genetics, elevated temperature (37°C) | nocodazole-block release, foll, G1/S phase transition inhibited in synchronized cultures upon depletion of Orc5p PMID:18211918
- MCM7 (DNA replication licensing factor MCM7): conditional, classical genetics, elevated temperature (37°C), DNA replication does not occur upon release from induced G1 arrest; indicates requirement for entry  PMID:10834843
- MCM2 (MCM DNA helicase complex subunit MCM2): conditional, classical genetics, elevated temperature (37°C), DNA replication does not occur upon release from induced G1 arrest; indicates requirement for entry  PMID:10834843
- CDC45 (DNA replication initiation factor CDC45): conditional, classical genetics, elevated temperature (37°C) | alpha factor block release, wt cells initiate DNA synthesis 60 min after release and enter G2 phase 30 min later while mutant ce PMID:40139510
- CDC4 (SCF ubiquitin ligase complex subunit CDC4): conditional, classical genetics, elevated temperature (37°C), arrest with elongated and often deformed bud, a single nucleus, 1N DNA content, and an intensely sta PMID:10409741; conditional, classical genetics, elevated temperature (37°C) PMID:10409741
- ORC6 (origin recognition complex subunit 6): repressible, classical genetics, nocodazole block release, accumulation of cells with a 1C DNA content following release from the block PMID:17053779
- MGT1 (methylated-DNA--protein-cysteine methyltransferase): null, classical genetics, elevated temperature (36°C) PMID:9017389
- CIP1 (Cip1p): overexpression, classical genetics, alpha-factor block release, severe delay in budding and an inability to trigger DNA replication PMID:27005485
- MCM6 (MCM DNA helicase complex subunit MCM6): conditional, classical genetics, elevated temperature (37°C), DNA replication does not occur upon release from induced G1 arrest; indicates requirement for entry  PMID:10834843
- CDC7 (serine/threonine protein kinase CDC7): conditional, classical genetics, elevated temperature (38°C) | reciprocal shifts with alpha f PMID:4618856
- MCM3 (MCM DNA helicase complex subunit MCM3): conditional, classical genetics, elevated temperature (37°C), DNA replication does not occur upon release from induced G1 arrest; indicates requirement for entry  PMID:10834843

Further genes annotated to more specific terms (1):
FAR11
